Transcription factor: Runx2 (runt related transcription factor 2) (part 1 of 4)
Species: Mus musculus
Database: TFLink, small- and large-scale evidence

Targets (14121):
Mtbp, Rcor2, Pemt, Acp3, Nmi, Nrn1, Tmem127, Zfp184, Fbxo27, Prss48, Ano8, Cacna1g, Anks1b, Mia3, Ptgfrn, Mad2l1bp, Fam110b, Dlat, Hmox1, Rab39b, Dennd3, Bri3, Cnih2, Mc1r, Grina,
Mthfs, Elovl2, Tjap1, Bod1, Ercc8, Begain, Chmp6, Pafah1b1, Tle1, Zc3h11a, Rbmx, Uvssa, Csnk1g2, Naaa, Kif7, Krtap17-1, Or8b40, Cryba2, Trmt6, Cldn1, Gpbp1l1, Zfp809, Defb48, Slc25a1, Ilkap,
N4bp2l2, Pcdhb5, Or2w25, Ehd1, Ppil6, Tent5a, Cop1, Ripk1, Mcm7, Batf3, Arsj, Id4, Haus3, Zbtb38, Mllt11, Kbtbd3, Wbp11, Slc19a1, Mplkip, Rnf169, Smad7, Slc25a36, Mt2, Mettl24, Cc2d1b,
Sqle, Fyco1, Nags, Nacc2, Snx9, Klhl40, Map2k3, Adss2, E2f4, Cgrrf1, Dclre1c, Acvr1, Acss2, Cd1d1, Rpl39l, 3300002I08Rik, Ubr7, Rfx8, Rreb1, Brat1, Vamp3, Clic4, Rbm3, Or12j3, Tcl1,
Ppm1m, Fbxo25, Vta1, Tyrp1, Prr3, Fam193a, Elmod3, Pak4, Nbeal2, Rab11b, Ap5s1, Zswim8, Metap1, Wfdc6a, Cnbd2, Ppp2cb, Apex1, Mrps34, Opa3, Knop1, Hnrnpd, Bltp3b, Casp12, Pik3ca, Cpsf4,
Mapkbp1, Gdf9, Rogdi, Shbg, Cpeb4, Tec, Usp8, Luzp1, Sbf1, Pbrm1, Wdcp, Tmem185a, Lias, Rps27l, Crispld2, Trbv21, Myocd, Ros1, Synj1, Tacc3, Mast3, Art4, Tet1, Mcam, Gnb1l,
B4galnt1, Nhsl1, Dstyk, Cep164, Polr1c, Zyx, Slc15a4, Stx2, Hc, Src, Timm9, Atg12, Kcnj11, Stub1, Tg, Styk1, Ttll5, Hykk, Hmgcs1, Cryab, Coq8a, Gmpr, Usp33, Cnot8, Acvr2b,
Crym, Gid4, Kng2, Kif18b, Lmo4, Il17rb, Sbspon, Saxo6, Ecd, Zfp652, Ercc3, Pttg1ip2, Wdr81, Kcnrg, Diaph3, Neil1, Abcg4, Spag5, Cnn3, Myzap, Dcaf1, Arhgap44, Slc25a23, Armc10, Ak6,
Meioc, Ddx59, Lsp1, Kctd1, Usp39, Mrps18b, Uqcrq, Ss18l1, Apba3, Slc10a4-ps, Gramd2b, Neurl4, Nudt6, Cttnbp2, Apoa4, Nckipsd, 2010109A12Rik, S100a13, Ofd1, Nrep, Myo1g, Zc3h12b, Fam217b, Vegfb, S1pr1,
Arih1, Prrt4, Mier2, Pdia6, Nat14, Cyp19a1, Fnbp1l, Ccdc43, Clip2, Heatr6, Fcgr1, Tll2, Lingo1, Eif4a1, Cep128, F7, Piwil1, Scand1, Insc, Sdr9c7, Slc24a1, Clasp2, Grsf1, Trmu, Slc35d2,
Slco5a1, Cnot1, Ckap2l, Amy1, Lime1, Tnfrsf13c, Ing3, Tmem63c, Trpc4, Nkd1, Ccdc39, Fbxo44, Ccdc116, Ubn1, Eed, Hnrnpul2, Sh2d4a, Slc6a4, Sptbn1, Hbs1l, Zpld2, Gpr142, Kmo, Nkd2, Tmem273,
Parp4, Commd4, Cd109, 2310034G01Rik, Ldb3, Phip, Mrgpra6, Eif1ad14, Rpl4, Alms1, Rbm11, Xbp1, Zfp942, Unc119, Golm1, Letm1, Igfals, Gk5, Ctf1, Smg5, Gapdh, Srpk1, Pla2g7, Ctdsp1, Rb1cc1,
Slc29a2, Ssr2, Lgals3bp, Txndc17, Ghrhr, Hps5, Samd9l, Pard6b, Timm17a, Sox5, Ldhb, Dynll1, Tspan31, Arhgef15, Sap30bp, Timm8a2, Vps36, Tmem229a, Prkaa2, Inpp5k, Crim1, Ywhag, Zfp12, Ppargc1a, Abca6,
Tmod2, Tmem230, Glb1l, Ndufs3, Heatr1, Plekha6, Ccdc38, Gtf2e1, Gnl3l, BC025920, Zfp41, Pa2g4, Gnaz, Slc9a5, Rrp1b, Adgrv1, Tuft1, Cpe, Nudt7, Pou6f1, Rufy4, Cenpu, Llgl2, Lypd1, Atp6v0a1,
Nol9, Gng8, Ddx41, Bst1, Grhl3, Kif3a, Rgcc, Smarcd1, Gipr, Or6c38, Got1, Vgf, Yipf6, Chp1, Eloc, Mmp27, Nhp2, Txndc5, Arsk, Arhgef12, 1500011B03Rik, Castor2, Rpl28, Vstm2a, Trim41,
Irx1, Nudt8, Sowahc, Tyw2, Tbck, Scml2, Ss18l2, Mgme1, Psmb4, Lipg, Tldc2, Samd5, Asic1, Rps13, Vdac3, Atp6v1b2, Gpr37l1, Med19, Mtnr1b, Metap2, Mterf2, Cdc123, Vps51, Krt222, Nox4,
Tnfsf13, Bcl2l14, Asxl3, Tmod3, Palld, Ecrg4, Armc2, Slc9a4, Fam229b, Krtap4-1, Lck, Mpz, Junb, Carm1, Stxbp5l, Emc7, Golim4, Gpatch11, Rcc2, Sdf2, Wac, Slc37a3, Slc25a13, Zranb2, Atp2c1,
Prdx3, Pigg, Oip5, Kcnk12, Vps41, Gapvd1, Nfasc, Tor1aip2, Fam163a, Ly6e, Abcf3, Traj30, Lrfn4, Vill, Pgr15l, Evl, Gpr180, Acbd6, Far1, Septin14, Kcne1, Asb2, Mrpl10, Hoxc9, Cep41,
Sp3, Gja3, Nadk2, Cep57, Aplp1, Cdk6, Ribc1, Tc2n, Phldb3, Uprt, Zdhhc24, Cdca8, Pdcd1lg2, Eml1, Zik1, Card10, Cntd1, Creb3l2, Slc26a11, Smarca5, Eif3f, Mrpl15, 1700067P10Rik, Slc39a8, Nelfa,
Tbc1d19, Psmb8, Fetub, Flvcr1, Mapk9, Hsd17b13, Miox, Itgbl1, Cenph, Nmrk1, Cldn12, Sdhaf2, Scube2, Cenpm, Dnajb12, Baz2b, Ckmt1, Stab2, Pax3, Abi3bp, Tasor, Tcap, Rsrc1, Loxl4, Ush2a,
Srprb, Dpysl5, Gpr160, Kansl1l, Meis1, Galnt3, Ube2m, Eef1akmt3, Ccdc191, Serac1, Rab6a, Slc25a38, Pcf11, Trpm5, Wdpcp, Amn1, Gtf2b, Ndfip2, Pparg, Zrsr2, E2f8, Rlf, Psen2, Mbd2, Fam221a,
Palb2, Atp5f1c, Ccn1, Tgm1, Pgm1, Washc2, Proser3, Synj2, Taok3, Or2y1e, Ets2, Ttc32, Tspan5, Adam12, Col6a2, Ms4a3, Plppr2, Gm37389, Mbtd1, Glul, Rras, Fmnl1, Slc34a3, Rapgef3, Gpat3,
Aebp1, Efhd2, Pdcd2, Fam98a, Ube2r2, Tbc1d31, Cmtm4, Slc12a6, Mllt1, Hcn3, Brd4, Acadl, Lipn, Mrap2, Samd10, Chrnb4, Fads2, Chst12, Ms4a20, Tubb1, Ces4a, 9430069I07Rik, Ramp3, Zbtb14, Zfp954,
Cadm1, Mcm3ap, Srp14, Fam110a, Gnb4, Muc13, Gm26920, Myd88, Krtap1-5, Syne2, H1f3, Ndufs4, Eva1c, Lpcat1, Gcnt4, Gm11168, Srgap3, Gm20521, Samtor, Arih2, Vcpip1, Gm973, Hebp1, Milr1, Nedd8,
Elf3, Chst15, Ccdc34, Pear1, Tns2, Tmsb10, Lrtm1, Gpd2, Ric8a, Pcgf5, Daxx, Dennd10, Vmn1r45, Ints8, Pgbd5, Sapcd2, Sec16b, Tmem176b, Prkag3, Prrg1, Srrm3, Prss46, Rpsa, Serf1, Csrnp3,
Colec10, Spock2, Tmed10, Cimip2b, Imp3, Actg2, Spag8, Rxfp3, Ripor3, Mcpt8, Ppm1k, Marchf10, Zfp160, Ttf2, Bglap, Sun1, Ankrd22, Lhx2, Rhoc, Desi2, Mlc1, Rptor, Ppp3cc, Alg13, Wars1,
Dhx15, Csf2ra, Dnlz, Nlrc5, Eif4e2, Stxbp4, Dlg5, Eloa, Ifna4, Plekhh1, Exosc7, Cd74, Rnf149, Rnaset2a, Relch, Lrig2, Rpl27a, Zmynd11, Dgat1, Wdr35, Sebox, Nanog, Bub3, Rapgef1, Dhrs3,
Mycbp, Fhip1a, Tcof1, Ttl, Nyap1, Cdyl, Ccng1, Kcna7, Parp3, Faap20, Rgs8, Cdkl1, Unc13a, Slc16a1, Tnfaip2, Atrip, Sack1h, Eif4b, Ntn1, Cfap36, Grap2, Prcd, Leprotl1, Blnk, Cyp1b1,
Gabpb1, Eif5b, Gpa33, Hectd3, Klc4, Or4c35, Gcn1, Angptl2, Pank2, Zfp111, Dap3, Aga, Fzd5, Npsr1, 3110001I22Rik, Slc35b4, Pabpc1l, Dars2, Fabp7, Sra1, Sgpp2, Ccl9, Sema4c, Sec11c, Gm10337,
Tmem120a, Sox17, Aplp2, Smg1, Pik3r2, Cyfip2, Exosc4, Orc6, Lrrc40, Gm26596, Fchsd2, Cav2, Pms1, Anapc10, Zkscan8, 1700029H14Rik, Kif23, Parp12, Rnf216, Rab4b, Trmt11, Ddx3y, Ackr4, Accsl, Ebf1,
Grin2c, Tmub2, Wdr38, Elavl1, Tbc1d8, Lrch4, Dkk1, Trbv2, Gcsh, Gsn, Setx, Cln3, Dhrs7, Txlna, Yy1, Gprin3, Srpk2, Elovl6, Purg, Kmt2e, Gemin8, Mrps12, Msmo1, Arl3, Mcat,
Arhgap29, Slc22a21, Nsun4, Tmem126b, Riox1, Ank, Hps6, Ier2, Ecpas, Ewsr1, Gadd45b, Zfp558, Swi5, Siah2, Pgap1, Spsb1, Ttc16, Ccdc30, Kctd20, Tob1, Nppc, Atg4d, Pde6c, Pradc1, Slc25a32,
Slc16a3, Dusp10, Coro1c, Mrps16, Ppil4, Mccc1, Chrna9, Syt11, Enkd1, Nup133, Spcs1, Ncr1, Ralgapa1, 4930558K02Rik, Uba1, Cand2, Apol8, Cyp39a1, C2cd3, Acsf3, Med1, Rgs14, Cstdc6, Fam222b, Gnat2,
Crip3, Ap1s2, Crebzf, Pigz, Aspm, Fam168a, Ngef, Zfp462, Gfra3, Nudt3, Rragc, Ccl20, Dclre1b, Khk, Thap1, Adgrl2, Naa60, Rad50, Ccnd2, Asic3, Mcfd2, Erbin, Cldn22, Adat1, Stat5b,
Aire, Zfp518a, Xndc1, Slc26a6, Rbm26, Tube1, Cep112, Ntn3, Eepd1, Vps13a, Cd44, Zdhhc12, Ablim1, Entpd7, Stard8, Nup50, Rasgrp2, Stxbp3, Acsl6, Clec4d, Ica1, Cryz, 2610318N02Rik, Btk, Ighmbp2,
Lmtk3, Lemd2, Gstz1, Ryr1, Rnd2, Tarm1, Msrb1, Or11i1, Plscr3, Ptprq, Tmem258, Slc52a3, Lancl1, Mcc, Vbp1, Trip13, Adamts6, Apon, Mrps18c, Caly, Eefsec, Ndufb3, St8sia5, Zfp1004, Defb40,
Cav1, Arhgap42, Cers6, Pdgfa, Prss57, Rnasek, Arhgap17, Tmem120b, Ndufb2, Glp2r, Slc5a2, Dusp14, Rundc3b, Gpr84, Zfp28, Rpap3, A730049H05Rik, Gcc1, Slc5a8, Epn1, Immp1l, Fam171a1, Faap24, Kif1c, Cdc25b,
Jade3, Pkn1, Sel1l, Zfp354b, Kbtbd8, Nup214, Slc9b2, Polr1h, Pdhb, Zscan25, Xpo1, AI182371, Rnf13, Anpep, Lpar3, Pou2f2, Tmem35b, Meak7, Tas2r117, Plod3, Tnks, Tcim, Pcdhga2, Clcn5, Srr,
Cfap74, Mrpl1, Zzef1, Scd4, Mapk7, Gys1, Calu, Phex, Gphn, Larp4, Tufm, Srsf10, Fam98b, Ube3c, C1galt1c1, Mageb3, Dnajc16, Vps13b, Nop58, Nln, Rwdd1, Zfp53, Atp5mj, Nell2, Emsy,
Srgap2, Wnt7a, Snip1, Mdfi, Wnt11, Cyct, Samd8, Mrpl13, Trap1, Cct8, Htra4, Trp53i11, Cycs, Cxcl5, Cebpe, Cops7a, Sh2d3c, Amhr2, Mknk1, Sap30l, Tctn1, Sec22a, Scnn1g, Mtif2, Uck1,
Bloc1s4, Ctsz, Has2, Tmed2, Zfp943, Wbp2, Otud4, Rps28, Psma6, Arhgef7, Pigyl, Extl3, Npy4r, AAdacl4fm3, Zcchc8, Pnck, Zbtb5, Nbdy, Klk1b11, Stxbp5, Rbm18, Zswim1, Pon3, Cdc23, Rasgrp4,
Usf1, Rps10, Hoxb5, Acsbg2, Cdc6, Mapkap1, Cplane1, Med13l, Zfp729a, Gnal, Mgst2, Pebp1, Agpat3, Prim1, Lox, Adsl, Arfip2, Rac1, Cox15, Cystm1, Hpcal1, Tex15, Paqr4, Ifna1, Krt6a,
4930503L19Rik, Dmpk, Atp10a, Tmc7, Gm10715, Lbr, Npm3, Tpk1, Fgfrl1, Ints11, Nipal3, Atg5, Mknk2, Sgsh, Trpv2, Gm42878, Lcmt2, Anks6, 1700018B08Rik, Rpl30, Tmem151a, Acbd3, Socs6, Fpgs, Hnrnpdl,
Cyp46a1, Tbl1x, Gata4, Zfp937, Cep120, Sdad1, Pros1, Angpt4, Xntrpc, Dlx1, Dsn1, St8sia4, Iars1, Eci2, Dhx33, Dip2a, Tcaim, Mark2, Mtmr12, Rttn, Dcaf13, Gngt2, Zfp456, Mettl25, Dzip1l,
Psme3, Rsl1d1, Pi4k2a, Trim46, Tmbim4, Sspn, Ndufa1, Atg4a, 5730596B20Rik, Ift38, Tulp4, Atp5if1, Ndufaf3, Decr2, Rbbp9, Usp24, Mtfr1, Gm21738, Usp22, Cyth1, Slc22a12, Suclg2, Abcb4, Ntan1, Lap3,
Rpl3l, Gpr137, Ciita, Sema3g, Dock8, Pacs1, Tm2d3, Scarf1, Asxl1, Arc, Shroom4, Zfp575, Zwint, Setbp1, Tyro3, Hepacam2, Mettl3, Med17, Pias1, Svip, Mycbpap, R3hcc1, Tcf19, Plekha7, Ppp1r3f,
Klrd1, Cdk5rap3, Or2ag16, Gm11541, Lrrd1, Gpld1, Fbxo33, Gfi1b, Snx17, Dnajc4, Gm13090, Lrrtm3, Mapk12, Selplg, Ap3b2, Heatr5a, Oaf, Syngap1, Epha5, Fbxo45, Tmem200b, Dctn2, Il33, Myo5a, Ogfod2,
Itch, Ap1g2, Rabep1, Ccne2, Ddx3x, Ndufs2, Gm9925, Diras1, Rnf40, Yipf3, Agap1, Slc39a1, Clba1, Cpxm1, Cnpy2, Gdf6, Marf1, Dhrs2, Hnrnpc, Itgb2, Churc1, Pcyt2, Chrdl2, Itga10, Ddrgk1,
Adh4, Spcs3, Grik2, Nckap5, Aoc2, Mboat7, Enah, Ocel1, Lamb1, Igsf11, Ect2, Acacb, Bhlhe41, Tmem82, Plac1, Trim68, Lrrfip1, Pdcd10, H2-Oa, Slmap, Ftmt, Ndufaf2, Mtfr2, Shisa5, Fxyd5,
Adgrg6, Gins3, Nemp2, Nipal4, Alg11, Clcn6, Metap1d, Uqcrh, Enthd1, Zfp157, Mul1, Eif4ebp2, Grm1, Arf4, Txnl1, Prcc, Nfya, Sf3b1, Ksr1, Selenoh, Efcab3, Tzmp1, Romo1, Smyd5, Iigp1,
Blvra, Zc3h8, Tnpo2, Tmem150a, Cfdp1, Itprip, Aplf, Faf2, Ryk, Gtf2a2, Scube3, Macrod2, Mrpl33, Kif13b, Tbc1d15, Slc34a2, Exoc4, Rela, Pmvk, Mdfic, Atp7b, Fpgt, Tpgs2, Tmem117, A830031A19Rik,
Serpinb2, Tnfrsf21, Rpl37, B4galt3, Dgka, Dcbld2, Tsga13, Eif2s2, Drd4, Mlec, Cdc20b, Prrt1b, Sntb1, Kmt5c, Gm9955, Ttc7, Fundc1, Urb1, Brd3, Epas1, Rmi2, Prkdc, Stim1, Rce1, Pierce2,
Fbxo47, Hbp1, Ccl24, Tor1a, Nek11, Rfx1, Serpinb9d, Terb1, Rbfox3, RP23-233O1.1, Hdac1, Bcl2l15, Cenpb, Krit1, Nipbl, Ppa2, Limch1, Arrdc4, Fblim1, Cfap57, Zfp385b, Pspn, Stag1, Ccdc180, Trpm1,
Cd200, Ints2, Zfp946, B4galt4, Atp2b4, Kdm6b, Prickle2, Itga1, Ndufs6, Cdkn2a, Galnt12, Dnajb6, Tnni1, Prss53, Ubn2, Rin3, Fosl1, Rnf41, Pxdc1, Plekha2, AW554918, Ap2m1, Gpx2, Banf1, Sesn2,
Slc44a5, Itgb6, Wdfy1, Lrrc45, Agap3, Unc13c, Ro60, Acer1, Vps11, Polr1has, Lrmda, Eif3i, Gatd3a, Brd10, Acap1, Mcmbp, Ikbip, Nos2, S100a4, Bcl6b, Sun2, Osbp, Adamtsl3, Lamtor5, Ccser2,
Tpbg, Cntnap5b, Loxhd1, Dpep2, Rbis, Isoc2a, Sir2l1, Mfhas1, Draxin, Cnr2, Rfc2, Pou2af1, Mre11a, Polg, Nol8, Mrgprh, Hoxc5, Gpr83, Noc4l, Lsm2, Ikbkg, Lgals9, Lilrb4a, D7Ertd443e, Sorbs2,
Tbc1d7, Atf6b, Naa30, Rab9, Zcchc14, Manf, Dr1, Als2, Myh7b, Armc7, Iah1, Lysmd4, Cdkn2b, Ms4a6d, 4931422A03Rik, Psap, Slc11a1, Pdgfd, Slc24a3, Mapk14, Ergic2, Pom121l2, Itga2b, Hcfc1, Gpcpd1,
Micu2, Sertad3, Cep97, Tmem183a, Mrps2, Nkx1-1, Hlf, Zdhhc5, Plau, Nsmce4a, Eif2d, Fam151b, Ptms, Aox3, H2-K1, Sumo2, Chkb, Mrpl32, Lipa, Fbxo21, Ciart, Rnpc3, Cd24a, Dnai7, Fgf2,
Rps6, Ap3s2, Ntpcr, Fcmr, Birc3, Clec4a2, Mrgprg, Lrrc63, Pogk, Gm10549, Klhl22, Klhl38, Srgap1, Ccm2, Pxdn, Stx16, Pnpt1, Tbc1d2b, Rbm12b1, Brd9, Nova2, Ift74, Jarid2, Mboat1, Sh3bgrl2,
Lfng, Zfp169, Anapc1, Svep1, Pex14, Chmp3, Hexa, Rhbdl1, Macc1, Serinc1, Wscd2, Klhdc3, Pgap3, Ptgr1, Rad51c, Rdm1, Ppa1, Phpt1, Neurl3, Sh3bgr, Fdx2, Srrd, Or10a4, Phactr1, H2-DMb1,
Ctdnep1, Scrib, Mrpl45, Frs3, Il4i1, Cilk1, Mrfap1, Septin11, Cdk18, Cbfa2t3, Gosr2, C2cd4a, Ptafr, Gpsm2, Zfp948, Celsr2, Septin8, Npr1, Klhl17, Tfap2c, Wdr75, Mid2, Chmp4b, Rps25, C1qtnf3,
Arl5a, Dyrk1b, Ttpa, Pitpnm1, D330020A13Rik, Ppp1ca, Haus2, Flywch1, Setmar, Egfr, Kctd21, Asgr1, Or10w1, Zbtb17, Mapre1, Coxfa4, Efna3, Kctd11, Ly6g6d, Mreg, Hs2st1, Cbx5, Noct, Mrpl52, Skp2,
Apex2, Pot1a, Tnrc6a, Pgm2, Prokr1, Txndc16, Tubd1, Kdelr2, Sdccag8, Ppp1r21, Zfp961, Reep3, Col4a2, Rpl22l1, Psmc1, Ilrun, Slc4a1ap, Txndc12, Hmcn2, St7, Cdr2, Mthfsl, Rcan3, Parp9, Chd7,
Carinh, Pex5l, Mrps14, Stk32b, Ncbp3, Rabl3, Prb1c, Nelfb, Coa6, Cenpi, Slc60a1, Hibadh, F2r, Marcksl1, Plekho1, R3hcc1l, Irf2, Scarb1, Noxo1, Adgrg1, Dmbx1, Rasl11a, Ino80d, Srrm4, Ces1g,
Pde10a, Mmab, Rps14, Gatad1, Soat2, Phox2b, Slc9a6, Igf2bp1, Slc3a2, Mycl, Dnase1l3, Nsf, G430049J08Rik, Spindoc, Tbp, Cdc42ep1, Slc16a4, Tead2, BC034090, Pfkm, Hmg20b, Sp110, Zfp268, Rpusd2, Sh3bgrl3,
Coro2a, Shcbp1l, Gm2897, Synj2bp, Pdgfc, Haus5, Cep44, Endov, Agtrap, Gmeb2, Eef2, Ift70b, Ubc, Ncbp2as2, Stard7, Slc35a1, Actn1, Mmp11, Cep104, Gsdme, Dcun1d1, Abraxas1, Lsm1, Adgrl1, Ncoa7,
Esd, Slpi, Btg1, AY074887, Meltf, Anxa4, Copz1, Mars2, Anxa1, Rex1bd, Fhl1, Slc27a2, Rap1gap, Sectm1a, Usp34, Galnt13, Gmpr2, Cox14, Anxa11, Becn1, Hdac6, Nol10, Timm8b, Adamtsl1, Rnaseh2a,
Oasl2, Tmem267, Fbxw11, Lca5l, Ppp2r5c, Rpusd1, Hells, Ifitm3, Pop1, Rab30, Ddx1, Trim3, Fus, Nav2, Rrp1, Nedd9, Or1j16, Leng9, Tmem248, Prpf40b, Gbgt1, Polr3e, Bag1, Larp1, Nop2,
Wwp2, Snrpd2, Scnm1, Rfc5, Sgk1, Smchd1, Ccnh, Trim26, Rab3c, Slc25a33, Hspb1, Kank3, Rilp, Zkscan1, Gpx4, Cox8a, Odc1, Skic2, Iars2, Glod4, Rcc1, Nfkb2, Podxl, Crlf3, Tmem219,
Iqcb1, Arhgap12, Osbpl6, Slc44a1, Cyp2d22, Atf5, Tnk1, Engase, Sh3pxd2a, Psmb3, Adgb, Pus7, Mrnip, Kirrel1, Gm10643, Fam98c, Slc6a19, Psmd1, Jrkl, Emc9, Tigd3, Ehf, Msh6, Nectin1, Fcor,
Gdnf, Poldip2, Gstp3, Cops8, Zfp959, Il13ra2, Mbd3, Trav12-2, Qtrt2, Gorasp1, Chtop, Mfng, Chst8, Muc20, Rint1, Upf3b, Amacr, Hmg20a, Ipmk, Nt5c, Strn3, Tmem243, Spdye4a, Tsga10, Pfkfb1,
Gle1, Gpat2, Serinc4, Ywhaq, Exoc5, Ttc29, Epb41l4b, Slc38a9, Rtf1, Kif4, Ddx55, Mxra8, Trp53bp1, Smim45, Dbh, Tbcel, Csnk1a1, Numa1, Rxra, Rnf145, Zfp410, Klf15, Spata7, Sestd1, Nos1,
Npdc1, Fndc3b, Inafm1, Mafa, Cttnbp2nl, Plxnc1, Hoxb13, Xylt1, Mrpl58, Dtnbp1, Lrrc73, Tmem204, Slc1a6, Tent5c, Cxcl2, Sh3bp5l, Slc16a14, Crebl2, Mblac2, Zfp512, Calr3, Hivep1, Rab11fip1, Rfc1, Zfp707,
Eif2b2, Hgs, Smo, Rab14, Cnep1r1, Thap7, Usp6nl, Znhit2, Ppp1r14b, Mustn1, Eif2b1, Pms2, Rgl2, Zfp763, Cdadc1, Trib1, Tnni2, Atp13a3, Gm10912, Ddx5, Hp, Nobox, Ube2n, Prkcq, Scn1b,
Pitpna, Tmem229b, Il1rl1, Prnd, Ctc1, Khdrbs2, Ssc5d, Sh2d6, Adgre1, Mpped2, Arhgap33, Satb1, Pex1, Myt1, Rbm7, Macroh2a1, Plac8l1, Fgf1, Ubr4, Bad, Rrs1, Timm8a1, Zfp984, Prl7a1, Psmf1,
Smim13, Prss32, Selenot, Ndufs1, Smim11, Thap3, Aqp9, Cxxc5, Eif3d, A630023A22Rik, Parva, Retnlg, Tysnd1, Plcg1, Nup58, Fbxw8, Armc9, Optn, Traf3ip2, Slitrk5, Spaca7, Itprid2, Vmn2r15, Catspere2, Bclaf1,
Rgmb, Bnc2, Snrpa, G430095P16Rik, Chd5, Washc3, Vim, Pex7, Vav2, Mcts1, Gm28308, Irs3, Bbip1, Scn5a, Cfap184, Tmem259, Cbr3, Fuz, Pck2, Gper1, Cyb5r1, Fbxw19, Igkv4-50, Mrm3, Tusc3,
Lcor, Ell3, Calr, Spopl, Sycp3, Adam9, Rbp2, Rps5, Noazfp, Appl1, Aldoa, Mob1a, Fndc7, Ccdc124, Rbm4, Aqp5, Tpi1, Ttyh3, F2rl2, Gtf3c3, Stard4, Larp4b, Fam162a, Dazap2, Arid3a,
Pate2, Cr2, Sstr2, Kirrel2, Atp23, Zbtb44, Trpm8, Efcab7, Ndufab1, Ythdf2, Atp8b4, Zcchc9, Rnf144a, Phf3, Tmem143, Taldo1, Lgmn, Vipr1, Tfdp2, Dennd1a, Garin1b, Gypc, Oaz1, Septin1, Usp38,
Serf2, Uba3, Phax, Myl6b, Htr1f, Trf, H2az2, Tgds, Mtmr10, Fa2h, Gsto1, Gprc5b, Terf2, Vmn1r202, Fam187b, Rhebl1, Tmem184b, Trio, Nat8f1, Wdr41, Trp53, Cebpb, Nfil3, Zfp35, Parp10,
Gask1a, Bdkrb1, Dusp3, Ccp110, Sdhaf3, Pabir3, Serhl, Nap1l3, Spmip10, Klhl10, Hnrnph3, 2310022A10Rik, Rab3gap1, Gm11214, Borcs6, Ankrd26, Tmem165, Irak4, Wbp1, Nus1, Zfp212, Slc12a4, Ambp, Gm17581, Hira,
Fbxo46, Morn5, Aco2, Hsd17b2, Zfand1, Hoxd8, Dbp, Cd164l2, Nat10, Depdc5, Sh2d4b, Nedd4l, Ptpn11, Secisbp2, Mlana, 4933436I01Rik, Zfp335, Scarb2, Slc16a8, Ap1g1, Myof, Mkrn1, Pecr, Dph7, Clcn7,
Gpr85, Mtln, Diablo, 6430548M08Rik, Rxylt1, Picalm, Cds2, Srsf2, Lhb, Gypa, Gm28036, Erich1, Gfm1, Nlrp9c, Wdr18, Lcat, Actr3, Zfp275, Cyp2j9, Agrp, Mok, Cox7a2, Letm2, Bbs10, Cers2,
Nfyb, Zbtb40, Zswim9, Ell2, Polr1e, Rasgef1a, Rab42, Itgb7, Ankle1, Impg2, Podnl1, Ociad1, Prorsd1, Mrpl55, Prrc2a, Krtap31-1, Fbxo7, Vapb, Hmgcl, Crebrf, Tmf1, Fzd2, Sgce, Ergic1, 2610021A01Rik,
Cars1, Tapt1, Gm14326, Lpar1, Ncoa5, Ttc14, Ankrd40, Eno2, Hnrnpa3, Slc12a5, Il7r, Kcnt1, Lnx2, Mmp28, Rpl36a, Ipo9, Postn, Bccip, Clec2g, Tssk5, Rnaseh1, Lypla1, Kdm4b, Plk1, Cep85,
Spata25, Cisd3, Mdm2, Il21r, Angpt2, Eps15, Lmntd1, Gdpd5, Apoc1, Cndp2, Ankrd9, Cnih1, Ube2l3, Psmd4, Glrp1, Syf2, Inpp5f, Sspo, Shc3, Taf1b, Rmnd5b, Btbd9, Wdr47, Gba2, Dnajc22,
Mylk3, Adamtsl5, Qdpr, Slc46a3, Lrrc36, Col6a5, Trappc13, Mab21l3, Ppt2, Dld, Homer3, Zfp521, Lmbr1l, Armcx6, Tmed9, Il1b, Pask, Lyrm2, Cit, Sav1, Vrk1, H60b, Lat2, Xpa, Fbxl17,
Cfap100, Or11m3, Rab5b, Yars1, Spa17, Ube2e1, Iqank1, Ttc9c, Clta, Clca3a1, Adgra2, Rnf113a2, Akirin2, Trim23, Dach1, Ndufa13, Anapc7, Coil, Itln1, Tyrobp, Fam131b, Scai, Decr1, Sh3bp2, Ubxn8,
Sh3rf2, Rab32, Gars1, Nedd4, Tox2, Fkbp5, Usp35, Dysf, Tlr2, Ik, Zscan30, Gal3st1, Ctss, Mpped1, Dennd6a, Mxd3, Cntnap4, Fbh1, Ppp1r13l, Naa15, Chst2, Ctif, Cyp2r1, Qrich2, Cep162,
Pcgf1, Kalrn, Gnptg, 4933402D24Rik, Snapin, Pts, Hacd4, Cfap300, Wasf2, Dennd1c, Polr3f, Fbrsl1, Ostc, Thbs4, Cfap77, Eif3e, Aoah, Cyp4v3, Trmt1, Lrp8, Prss41, Pomt2, Abcb8, Napepld, Cadps,
Pelp1, Trim44, Zfp513, Gpr27, Slc44a3, Rps3, Pisd, Ptcd3, Abhd11, Pygb, Nr2f1, Pvr, Sesn3, Mbnl2, P2rx5, Xpo4, Gcnt2, Pik3c2b, Psmd7, Snd1, Rab10, Slc41a3, Stpg1, Myo10, Vps28,
Prelid3b, Angpt1, Csgalnact2, Commd7, Selenon, Morc4, Hoxa3, Sirt1, Dnajc2, Eid2, Map6, Tada3, Derl1, Bcl2l12, Prm2, Glb1, Pcnt, Wif1, Ttc21b, Zfp712, Iglj3, Plekhh2, Chst13, Dock11, Cox11,
Zfp329, H2bc4, H2-M3, Cfap97, Guk1, Slc66a1, Shmt2, Zfp109, Gramd4, Rab27a, Adgre4, Cd302, Hapln4, Ikbkb, Zdhhc11, Fhod3, Ppfia2, Lman2l, Dctpp1, Stxbp6, Cc2d1a, Zc3h12c, Mon2, Bysl, Gpt2,
Trdmt1, Wdr5b, Anks1, Ddr1, Fubp1, Ndufs5, Auh, Nol6, Nqo2, Zfp879, Meiosin, Bbof1, Gnas, Catsperd, Hacl1, Rab7b, Otub2, Timm13, Sardh, Il2rg, Mblac1, Zfp655, Zfp334, Ucp2, Pfas,
Epha8, Cd164, Cradd, Dlg4, Spink10, Dst, Nudt21, Ggh, Capzb, Afdn, Lhfpl6, Mlxipl, Ubfd1, Cacnb4, Hmgcll1, Clpp, Adgra1, Bckdhb, Wdr82, Cops7b, Rock2, Klhdc10, Hint2, Speg, Eaf1,
Dffa, Hilpda, Nrm, Slc4a7, Pip5k1b, Ldlrad2, Gpatch1, Rpusd4, Exoc7, Iqcg, Klrb1c, Dnajb1, Zfp825, Fbxl21, Hk2, Pax5, Arnt2, Gm5414, Nr2c2ap, Cnpy3, Cd300c, Myom2, Cept1, B3gnt2, Kif22,
Champ1, Tuba8, Pcsk4, BC035947, Fech, Gen1, Gspt1, Papola, Fhip1b, Tubgcp4, Dcun1d3, Tpst2, Ckap2, Kcnab3, Dstn, Zdhhc9, Fam204a, Bcl7c, Tgfbr3, Rom1, Zfp609, Zp2, Cmbl, Grb14, Pif1,
Cela2a, Tnfrsf19, Fhad1, Gm37988, Pofut4, Vwde, Cdkn2aip, Pias2, Lmo7, Kat5, Or4f59, Ski, Plbd1, Cfap44, Fbxl15, Abca13, Cyp51, Akr7a5, Bckdha, Clns1a, Plce1, Scd2, Lrrc42, Ghitm, Hccs,
Acss1, Capns1, Fam43a, Bcar1, Dalrd3, Akap4, Gm42957, Lpxn, Tm9sf3, Cped1, Lmf2, Tecr, Mri1, Psmd5, Lhpp, Mst1r, AU040320, Efcab11, Dtna, C5ar1, Spice1, Slc23a3, Clcn2, A330017A19Rik, Gm28043,
Lztr1, Cr1l, Nbas, Gpatch2l, Ddx51, Tnfrsf12a, Zbed4, Npr2, Ccdc126, Nufip1, Fis1, Ifi35, Rpp30, Arhgdig, Col16a1, Prmt2, Rpp21, Bfar, Sema3b, Snx2, Slc35b2, Gpr153, Cul5, Dnajc25, Gigyf2,
Zfp560, Mgat3, Nfkbie, Flot2, Rpp40, Galc, Luc7l3, Cyb5b, Ptov1, Rnf141, Tbc1d5, Thpo, Rmp64, Notch1, Ube2i, Prpf38a, Adcy6, Chrm4, Lhfpl2, Inca1, Oc90, Ccdc85a, Ypel1, Heatr3, Pstk,
Syngr2, Cerk, Pfn4, Dhx8, Mrpl22, Kank2, Msn, Blm, Wiz, Mier3, Zwilch, Dmac2l, Plekhf2, P4hb, Aph1c, Ache, Cenpn, Or5b12b, Prps1l3, Harbi1, Isoc2b, Lamp3, Ctsd, Etv4, Scpep1,
Fndc10, Msrb3, Ctns, Phf19, Isl2, Raly, Lcorl, Pamr1, Mecp2, D630039A03Rik, Tomm70a, Slc45a4, Pih1d2, Pcdha1, Cwc27, Taco1, Nt5e, Abt1, Nfkbiz, Defb28, Rnft1, Plxdc1, Golgb1, Tead3, Lonp2,
Edc3, Dffb, Pex11b, Klk1b27, Armc6, Ubash3b, Nxpe3, Gtpbp1, Zfp60, Dapk2, Ctdspl, Bcas3, Sh3glb1, H3-3a, Defb30, Arrdc2, Otx1, Mtx3, Vps45, Ntaq1, Zfat, Supt5, Stx5a, Zfp658, Synm,
Dok3, Ggnbp1, Lsm7, Dnttip2, Cdk8, Tlnrd1, Esr2, Riok2, Coro2b, Xpo5, Haus6, Gpr68, Csrp1, Lgr4, Htr7, Chaf1b, Maco1, Ufl1, Eef1akmt2, Rps29, Grb2, Atp6v1g1, Megf9, Kazald1, Fut2,
Pawr, St6galnac6, Rpap2, Casc3, Mettl1, 2310057M21Rik, Cracd, Cltc, Mybl2, Trim30a, Pak6, Cptp, Map9, Hipk1, Ddah2, Emp1, Scara5, Arf2, Rprd1a, Dpp6, Cstdc2, Kat7, 1810024B03Rik, Pcdhac1, Msmp,
Mat2a, Dnajb11, Bambi, Fzd6, Pld6, Adhfe1, Ehd4, Shq1, Pcdhgb4, Fcf1, Unc119b, Ccr10, Or5b94, Nr4a2, Tap2, E2f6, Pak1, Tnrc6c, Rnpepl1, Nsg2, Bnip3l, Tet2, Rps6kb1, Nmnat3, Prkar2b,
Trpv4, Rprm, Ciao3, Tbx3, Sike1, Syt12, Cript, Anapc15, Lsm3, Klrk1, Rpl38, Dhx35, Nars2, Crtc2, Sumf2, Hacd3, Cdon, Prkar1a, Gm21981, Mrpl51, Sidt1, Dhx40, Mrpl50, Zfp653, Cd46,
Nr1i2, Casp7, Ankrd44, Mars1, Csta3, Gm15446, Chrac1, Khdrbs3, Lef1, Nop53, Sptssa, Drc12, Tlr4, 2210016L21Rik, Dll3, Kyat1, Phf20, Slc60a2b, Commd3, Moap1, Cdc37, Zfp599, Hspa8, Zw10, Dnajc21,
Trim8, B9d1, Cep295nl, Ust, Coasy, Zfp709, Ralgps2, Mageh1, Gm527, Nkain1, Cbfb, Pmepa1, Kdm1a, Mapda, Wdfy2, Tvp23a, Med9, Gopc, Fxyd1, Tbr1, Rangap1, Hectd4, Arap1, Rab3a, Mdga1,
Fads1, Cenpf, Tgfbr2, Kcnh2, Utp3, Vcan, Pkig, Gm8206, Dclre1a, Emc6, Sesn1, Dynlrb1, Ldaf1, Ebf3, Lgals8, Fcgr3, Wnt1, Krt33a, Zdhhc16, Gapdhs, Gnmt, Zfp362, Exd1, Tmem38a, Slf1,
Lefty2, Smim18, Macroh2a2, Alkbh6, Slc43a1, Socs1, Rexo2, Zfp574, Gramd2a, Knstrn, Slc2a10, Iqgap1, Grem2, Tmem178b, Nom1, Gatc, Chrm5, Ltbp2, Angptl4, Ybx1, Enpp2, Tlk1, Efnb2, Defb51, Fance,
Pced1a, Rcl1, Spint1, Dpysl4, Tmem167b, Syndig1l, Vnn1, Katnip, Dlg3, Ctsh, Ehd2, Cenpl, Mlx, Eno1, Zfp786, Inpp5j, Icam5, Tpx2, Iqsec1, Wrnip1, Cpt2, Trmt10c, Niban2, Ube2z, Emb,
Brd1, Azin1, Cited1, Ppp1r15b, Fcrl2, Pde1b, Naa10, Akr1b7, Cabp1, Klhdc4, Phf13, Cdin1, Rab11fip3, Urad, Kcnh3, Hnrnpm, Mcoln2, Map2k7, Rad51ap1, Zfp821, Zfp62, Spin1, Psmc2, Tgif1, Ctdspl2,
Pnpla3, Ppef2, Asf1a, Zswim7, Bcl9l, Cd276, Tfg, Scfd1, Btbd8, Dnase1l1, Arl8b, Polr1f, Fam185a, Ncmap, Tsr2, Mcub, Atraid, Ptprg, Akap7, Rpp38, Muc17, Apc, Itpr1, Chmp1b2, Col26a1,
Tmem94, Nop56, Mtnd1, Rftn1, Wdr43, Serpinb12, 1700012B07Rik, Acad11, Irf2bp2, 4933427D14Rik, Ptpre, Pnp, Ccdc171, Commd2, Gng14, Wdr59, Mink1, Kdsr, Rhof, Klhdc1, Hivep2, Lif, Rdh12, Frs2, Col4a5,
Ttc27, Babam1, AI854703, Cisd2, Smad4, Myo6, H2bc3, Ccdc138, Sfxn5, Xpnpep1, Chil5, Tubb4b, Ptgs1, Ankef1, Plcb4, Nploc4, Atp11a, Uxt, Lsm5, Zc2hc1c, Adam29, Cytip, Tmem147, Lrrc14b, Cdc27,
S100a10, Mnd1, Zfp1007, Ier3ip1, Pla2g4e, Actb, Ulk2, Gm6133, Ppat, Fam20b, Itm2b, Arf3, Zfp729b, Qrich1, Cxxc1, Foxk2, F3, Pla2g2c, Elobl, Tubgcp2, Pgm3, Ninj2, Lman1, Krtcap3, Bag3,
Samd4, Pheta2, Trim27, Drg1, Pf4, Nasp, Esco2, Cyp4b1, Rbl2, Get4, Pitx2, Pgk1, Ubac2, Shroom2, Tmem26, Usp2, Cryl1, Smn1, Igkv4-68, Klf9, Riok1, Rbm25, Sqstm1, Tmem9b, P3h2,
Fdxr, Zscan20, Clp1, Dgkd, Ddc, Ptpn23, Igf1, Tmem221, Qtrt1, Tbpl1, Dusp8, Plaa, Dync2i1, Coq4, Snn, Cdnf, Dipk1b, Lpar5, Cab39l, Gm27029, Tmem140, Tirap, Ttc7b, Tram2, Ctnna1,
Etfdh, Tes, Angel1, Mapk15, Dip2c, Lrp11, Aldh16a1, Gm10190, St6galnac2, Acy3, Tubb2a, Dync1i2, Dao, Esyt2, Trav13-2, Npat, Or5af1, Tbc1d2, Iqgap3, Prickle1, Fancc, Ccs, Ppil1, Igfbp4, Rassf8,
Hprt1, Ptrh2, Rpl17, Socs3, Rnf4, Fbxo6, Mtch1, Ppp2r3d, Flt3l, Vps25, Prkacb, Hyls1, Gxylt2, Strip2, Zfp229, Scaf1, Gtf2f1, Cyp21a1, Ninl, Ndufa12, Tor1aip1, Zfp708, Ankhd1, Jaml, Ctxn3,
Rab24, Hint3, Mrpl12, Azin2, Plbd2, Iftap, Pclo, Acad9, Ankrd12, Tppp3, Chpf2, Map4k4, Col15a1, Aacs, Or8g4, Rundc3a, Mest, Stac, Rnd3, Tnfrsf23, Smg6, Frg1, Pex19, Ier3, Nr2f2,
Plxna3, Fam171b, Hsf2bp, Eif4ebp1, Mettl6, Chd6, Catsper1, Cd300lg, Sox4, Dus4l, Cdk13, Supt6, Ttc13, Klf13, Rnf170, Ints7, Nfx1, Aox1, Pik3r6, Igdcc4, Sack1d, Fabp9, Trim25, Prdx5, Borcs5,
Top2a, Rsph3b, Scoc, Pik3r1, Spr, Marchf8, Gk, Cd2ap, Mrpl21, Fmo5, Srsf1, Mansc4, Cpd, Hsd17b12, Ifitm6, Kcnq2, Reg2, Slc38a12, Gucy1a2, Agbl3, Tmub1, Prkci, Acot9, Tmie, Dsc2,
Styx, Xylb, Acin1, Med18, Zfp341, Vit, Phkb, Ssr1, Riiad1, Ssh3, Ptn, Foxi2, Ppp1r37, Gm10974, Zfp473, Chtf18, Ccdc85b, Ten1, H2bc18, Actr1b, Gemin4, Prg3, Mat2b, Snu13, Mfsd1,
Nr1d1, Tdg, Pdss2, Zfp598, Inf2, Rpn1, Pcbp4, Slc27a4, Prkaca, Nudt12, Odf2l, Galnt15, Slc30a6, Dlx2, Slc9a7, Adpgk, Krt26, Gm20683, Tomt, Mpo, Psma1, Rps6ka4, Cpne3, Dip2b, Psmg2,
Asb15, Cenpk, Foxn4, 2900026A02Rik, Eea1, Gabpa, Paqr9, Mras, Trmt1l, Mmp9, Wdr3, Triobp, Neurod6, Krtap2-20, H1f8, Maged1, Fam20a, Zfp326, Miga1, Fbxo3, Akr1b8, Rgs9bp, Mettl28, Gstm2, Snai3,
9530068E07Rik, Mccc2, Zfp617, Atpaf1, Rngtt, Astn1, Aifm3, Plekhs1, Pip5kl1, Dguok, Epb41l1, Nup37, Eef2kmt, Rabgap1, Mapk10, Tmem50a, Fkbpl, Tbcb, Tcp11l1, Chsy1, Osbpl1a, Cmtr2, Pcdhb17, Bpifa6, H2ax,
Txnl4a, Phospho1, Chst14, Pole3, Akap17b, Dpf2, Syngr4, Gyg1, Osbpl9, A530084C06Rik, Sack1f, Ruvbl1, Wipi2, Clic3, Gpr158, Loxl1, Ggcx, Smim10l1, Wdfy4, Thbs1, Ehhadh, Trpc1, Poc1a, Ush1g, Slc39a9,
Zdhhc23, Or4a15, Dnajb8, Sipa1l3, Dmrtc2, Cog7, Atp1b1, Izumo4, Hal, Fat1, Lad1, Btnl9, Rest, Tifab, Gas1, Cox5b, Lum, Fcer1g, Maf1, Or6b2, Lrrc28, Gemin2, Porcn, Psmc5, Hspd1,
Spryd4, Arhgef37, Hs3st3b1, Zdhhc8, Tcerg1, Fan1, Pomgnt2, Spty2d1, Selenok, Kif5b, Traj7, Aldh6a1, Npff, Pdk4, Scg5, Tex261, Cdh26, Cldn10, Eif4enif1, Srbd1, Ddx56, Nt5c3, Slc27a3, Bicd2, Fer1l4,
Txnrd3, Vsig10, Krtap4-27, Timcc, C130032M10Rik, Mgat4a, Jpt2, 4930595D18Rik, Maff, Arhgap26, Irx6, Ier5, Micu3, Tsc1, Zbtb16, Htr1b, H2ac10, Rad54l, Gscdt, Tex9, Lmod1, Meis2, Slc26a2, Chrna4, Fggy,
Lrrc20, Pank1, Kctd9, Slain2, Abo, Morn1, Ocrl, Tmem231, Mpc2, Tmem126a, Txnrd2, Cmtm3, Hps4, Fam180a, Zfand4, Stmn1, Ranbp3, Fktn, Neurl2, Cass4, Ica1l, Xkr4, Tmem200c, Jam3, Ythdc1,
Tcf4, Arhgef10l, Catsperg1, Akain1, Cfap46, Serpina3m, Ifit2, Il12rb2, Gm28044, Cetn2, Ly6m, Mettl26, Dnali1, Ppm1g, Spidr, A730071L15Rik, Nicn1, Lhfpl7, Hs6st2, Cd5, Asb7, Pcna, Atp8a2, Stap2, Icam4,
Zmiz2, Cltb, Pkib, Pds5b, Lrrk1, Fam161a, Pigu, Mafk, Gpx3, Rpl13a, Slc39a3, Terf1, Unc45a, Gm5475, Sit1, Amotl2, Rbmx2, Spin2c, Ppp1r14a, Galnt10, Man2b1, Slx9, A930004D18Rik, Slc49a4, Afap1l2,
Haus4, Cnrip1, Thsd1, Fbxo17, Brpf3, Phb2, Zfyve26, Sox8, Slk, Abhd8, Txlnb, Cd86, Gpr63, Col14a1, Mrps35, Ttn, Tmem62, Shf, Daam1, Clasrp, Efcc1, Chchd7, Safb, Ak1, Kif13a,
Gpr162, Ndrg3, Trappc9, Zbp1, Atp5me, Ap4b1, Mycn, Rfc4, Fignl1, Klhdc2, Ubxn2a, Map2k5, Col1a2, Nsun2, Rnf24, Znhit1, Ttc8, Dpt, Phgdh, Rps27, Smarcd3, Fbf1, Pdhx, Phf23, Vps13d,
Dynlt1, Pgam1, Cmas, Ppp3cb, Tstd1, Nxph2, Tmem119, Nf2, Krt24, Nup43, Taf3, Lhx1, Ube3a, Pex5, Lrrfip2, Btd, Coro6, Eno4, Slc11a2, Rragd, Fam3c, Tnc, Il1r1, B2m, P2rx4,
Rp9, Rps15a, Plekhb1, Hoga1, Tm9sf2, Bmx, Dapk1, Sult1a1, Chordc1, 4921508M14Rik, Itih1, Aup1, Dgat2, Mtus1, Ube3b, Ndrg4, Fah, Snx11, Trpc7, Usp25, Phf7, Eps8, Uqcrb, Zer1, Gm6899,
Ccdc59, Tcf3, Cobll1, Cs, Polb, Snrnp200, Dhcr24, A830005F24Rik, Rpl24, Def8, Rps7, Arhgap40, Klf3, Psmd14, Ror2, Whr1, Plaat1, Lrrc27, Scnn1a, Emp3, Dcps, Ccdc7b, Zfp935, Dnaja3, Foxm1
